Organism: Homo sapiens
Source: Harmonizome dataset COMPARTMENTS Text-mining Protein Localization Evidence Scores
Set type: cellular component
Association: protein-cellular component associations from automated text-mining of biomedical literature
Measurement: association by text-mining

Genes (79):
COL10A1 ACAN SOX9 IHH COL2A1 MMP13 RUNX2 PTHLH ITM2A ALPL ALPG ALPP NPR2 SPP1 BMP2 BMP6 SOX5 ITM2C FGFR3 SOX6 BGLAP COMP PTH ADAMTS5 PRG4
CILP COL1A1 CD44 SRY MATN1 MUSTN1 TGFB1 ADAMTS3 FRK GSPT1 BMP7 PTH1R ADAMTS4 FOXA3 FGF23 TGFB3 IBSP BGN NOG MIA CNMD EXT2 NPPC THY1 FMOD
PTCH1 MEF2C HYAL1 GDF5 SLC20A2 FZD7 BMP4 KLF10 DCN MMP1 ITM2B MMP3 MATN3 SP3 EXT1 SCIN GLI1 MC3R ADCY9 WNT7A CPN1 IGF1 KCNAB2 FRZB ADAM12
DDR2 ITGA1 DPT FGF2

Gene list: collagen type x trimer
A collagen homotrimer of alpha1(X) chains; type X collagen triple helices form hexagonal networks (sheets). (Gene Ontology, GO_0005599)
